pentosyltransferase activity
Canis lupus familiaris, Gene Ontology annotations

Catalysis of the transfer of a pentosyl group from one compound (donor) to another (acceptor).

Identifier: GO:0016763
Synonyms: transferase activity, transferring pentosyl groups
Parent terms: is a glycosyltransferase activity
Child terms with annotated genes: NAD+ poly-ADP-ribosyltransferase activity (22); amidophosphoribosyltransferase activity (1); nicotinate-nucleotide diphosphorylase (carboxylating) activity (1); orotate phosphoribosyltransferase activity (1); purine-nucleoside phosphorylase activity (3); tRNA-guanosine(34) queuine transglycosylase activity (3); pyrimidine-nucleoside phosphorylase activity (1); NAD+-dinitrogen-reductase ADP-D-ribosyltransferase activity (1); xylosyltransferase activity (11); nicotinamide phosphoribosyltransferase activity (1); purine phosphoribosyltransferase activity (4); NAD DNA ADP-ribosyltransferase activity (2); NAD+-protein mono-ADP-ribosyltransferase activity (18)
Aspect: molecular function
Evidence codes: IEA electronic annotation

Genes annotated directly (3):
- PNP (purine nucleoside phosphorylase): enables, IEA
- QPRT (quinolinate phosphoribosyltransferase): enables, IEA
- MTAP (methylthioadenosine phosphorylase): enables, IEA

Further genes annotated to more specific terms (47):
SIRT6 PARP6 APRT LARGE2 GXYLT2 TNKS XXYLT1 NAMPT POGLUT2 LACC1 TNKS2 PARP14 PARP4 POGLUT1 PPAT ART5 ART4 LARGE1 PARP3 ART3 UMPS PRTFDC1 NEURL4 PARP15 PARP11
SIRT4 QNG1 QTRT2 PARP2 ANKS6 PARP16 PARP1 XYLT1 ZC3HAV1 XYLT2 A0A8I3NBQ2 PARP12 PARP8 RXYLT1 QTRT1 GXYLT1 POGLUT3 HPRT1 TIPARP UPP1 ART1 PARP9
